# proliferative vasculopathy and hydranencephaly-hydrocephaly syndrome

Organism: Rattus norvegicus
Source: Rat Genome Database disease ontology annotations
Evidence codes: ISO sequence orthology; ISS sequence or structural similarity

A syndrome characterized by hydranencephaly, glomeruloid vasculopathy of the central nervous system and retinal vessels, diffuse clastic ischemic lesions of the brain stem, basal ganglia, and spinal cord with calcifications, and fetal akinesia with arthrogryposis that has material basis in homozygous or compound heterozygous mutation in the FLVCR2 gene on chromosome 14q24.3.

Genes annotated directly (1):
- Flvcr2 (FLVCR choline and putative heme transporter 2): ISO from CTD; ISO from OMIM; ISO from ClinVar PMID:20206334; 1 more

Identifier: DOID:0111666
Synonyms: cerebral proliferative glomeruloid vasculopathy; encephaloclastic proliferative vasculopathy; EPV; FLVCR2-related condition; Fowler syndrome; Fowler vasculopathy
Parent terms: is a autosomal recessive disease; is a syndrome; is a hydranencephaly
